# Cluttering

Organism: Homo sapiens
Source: Enrichr library Rare Diseases AutoRIF ARCHS4 Predictions
Set type: genes associated with a disease
Resource: https://amp.pharm.mssm.edu/geneshot/

Genes (200):
DNM1 SYN1 PPP1R12C PPFIA3 CPLX2 DGKZ PPP1R9B MAPRE3 CLIP2 PTPN23 FBXL16 YWHAG CALM3 CLSTN3 GRIN1 IQSEC1 AP3D1 CAMTA2 PLXNB2 AGAP3 HCN2 DOT1L ADGRL1 ANAPC2 FAIM2
CLCN7 ADGRB2 CPLX1 PI4KA AGPAT3 PPP6R2 ARF3 SPTBN4 GABBR1 KLC2 ARHGEF11 SPTBN2 TOM1L2 CTIF MAP4 CAMKK2 MAP3K10 PIP5K1C SYMPK SGSM2 LAMP1 KCNJ9 KCNH3 ITPK1 EPB41L1
DNAJC5 TNK2 TBC1D9B ARHGEF25 DNM2 ALDH4A1 ATXN2L PDXK CNTNAP1 PNPLA6 ZMIZ2 MGRN1 ARHGAP35 ABR TNPO2 NDRG2 SRRM2 CLPTM1 DYNLL2 GRINA DAB2IP INF2 RUSF1 SLC17A7 GSK3A
BTBD2 GAK ZSWIM8 KCNC3 NGEF RALGDS MINK1 THRA AKT1 PACSIN1 ERF PKD1 DNAJB2 NRXN2 SIRPA SREBF2 SPTAN1 NFE2L1 OGFR SH3GLB2 ABCA2 MAPK8IP3 ATP2B2 KIF5A ZNF358
ACAP3 PPP3R1 SCAF1 NCDN EPHX1 PRRC2B CAMK2A IQSEC2 NCOR2 STRN4 PHYHIP BRSK1 SLC25A23 FAM163B SIN3B MAN2C1 TOLLIP HTT ASPNAT PRKACA STX1B SLC66A2 LRP3 PDZD4 PRRC2A
TMEM63B MLLT1 MAP7D1 DIRAS1 PLEKHM2 TPCN1 PHRF1 PKD1P1 RP5-1187M17.10 KIF1A BCL2L2 NUCB1 CIC MPRIP PC INTS1 PRR12 SNRNP70 GIT1 WBP2 IGSF8 SBF1 LMTK3 SMG5 REXO1
EPN1 MEGF8 LENG8 FAM168A TEF PTPA MTSS2 CENPB DVL1 DLG4 CD81 ZNF865 FBXL19 CADM3 ATN1 SDF4 CDC42BPB SNPH GAS7 DCTN1 GDI1 TPPP SKI TMEM259 CHMP4B
LYNX1 FAM168B RP11-958N24.1 DAGLA FBXO41 NACC2 MAPK8IP1 ADD1 ARL8A USF2 CEP170B ARHGEF10L ATXN7L3 PRKAR1B ZC3H7B TAOK2 UPF1 NEURL4 NCS1 GNB1 ADAM11 SUPT6H CLUH BAG6 SEPTIN5
